Gene list: FGD1
Species: Homo sapiens
Database: Enrichr library Enrichr Submissions TF-Gene Coocurrence
Set type: genes that most often occur with a transcription factor in gene lists submitted by users
Resource: http://amp.pharm.mssm.edu/Enrichr

Genes (299):
ADAM19, ADGRA2, ADGRL1, AHDC1, AHNAK, AKAP12, ANK1, ANK3, AP1S2, ARHGEF17, ARL4C, ARNT2, ASNS, ASPM, ASS1, ATP9A, AURKB, AXL, BASP1, BCAT1, BCL2, BCL9L, BHLHE40, CACNA1A, CACNA1C,
CACNB3, CADM1, CCN1, CCN2, CCNA2, CCND1, CD276, CD44, CDH2, CDKN1A, CELSR1, CHD6, CHEK2, CHST7, CIT, CKB, CLIP3, COL16A1, COL18A1, COL1A1, COL27A1, COL3A1, COL4A1, COL4A2, COL5A1,
COL5A2, COL6A1, COL6A2, CTDSP2, CXCL10, CYP1B1, DBN1, DDIT4, DDR2, DLC1, DLG3, DNMT3A, DNPEP, DPYSL2, DPYSL3, DST, DUSP4, DUSP5, DUSP6, ECT2, EFNA2, EFNB1, EFNB2, EGR1, ENAH,
ENC1, EPHA2, EPHA4, EPHB2, EPHB3, ETV4, ETV5, F2R, FADS1, FANCA, FARP1, FASN, FAT1, FBLN1, FBN1, FGF13, FGFR1, FHL1, FHL2, FKBP5, FLNA, FLNB, FN1, FOS, FOXM1,
FRMD6, FSCN1, FXYD6, FZD2, FZD9, GABBR1, GFPT2, GJA1, GPC4, GPM6B, GSN, HDAC6, HELLS, HHAT, HIP1, HMGA1, HMGB3, HOOK1, HOOK2, HSPB1, HSPG2, HTRA1, HUWE1, ID3, IGF2R,
IGFBP2, INHBB, IQSEC2, IRS1, IRS2, ITGA6, ITM2C, ITPR3, JAG1, JUN, KCNMA1, KHSRP, KIF20A, KIF3C, KIF4A, KIRREL1, KIT, KLF4, KLHL13, L1CAM, LAMA1, LAMB1, LAMC1, LGALS1, LGALS12,
LMNB1, LOXL2, LPAR1, LRIG1, LRP1, LRP4, LTBP1, LTBP2, LTBP3, MAGED1, MAGED2, MAP1B, MAP2, MARCKSL1, MCM2, MDK, MED12, MELTF, MKI67, MLF2, MMP14, MMP2, MORC4, MRC2, MRTFA,
MTSS2, MYBL2, MYC, MYH10, MYO10, NAV1, NAV2, NCOA3, NCOR2, NCS1, NDRG1, NES, NFIX, NID1, NID2, NLGN2, NOTCH1, NOTCH3, NPPC, NREP, NRP2, PALLD, PALM, PCDHB16, PDGFA,
PDGFRA, PDK3, PDPK1, PDZD4, PFN2, PGF, PHGDH, PIGU, PITRM1, PKN1, PLEC, PLK1, PLK2, PLXNA1, PMEPA1, POLR1B, POLR1G, POLR2D, POPDC1, PRG2, PRICKLE1, PRKCSH, PRNP, PTCH1, PTGFRN,
PTK7, PTP4A3, PTPN13, PTPN14, PTPRF, PTPRS, PTPRU, PXDN, RAI1, RBP1, RGS2, ROBO1, RRM2, SALL2, SERPINB8, SERPINE1, SERPINE2, SERPINH1, SGK1, SH3KBP1, SH3PXD2A, SH3PXD2B, SLC16A2, SLC6A8, SLC7A5,
SMAD7, SMARCA1, SMIM29, SMO, SMS, SOCS2, SORBS3, SORL1, SOX4, SOX9, SPARC, SPEG, SPP1, SRC, SRCAP, STMN1, SULF2, SYNPO, TANC2, TCF7L1, TGFBI, THBS1, TIAM1, TIMP1, TIMP3,
TINAGL1, TLE2, TNC, TNS1, TNS3, TOP2A, TPM1, TPX2, TRAF3, TSC22D3, TSPAN7, TTC28, TUBB2A, TUBB2B, UHRF1, ULK1, VCAN, VEGFA, VIM, VLDLR, VSIG2, WNT5A, XK, ZNF462
